Organism: Homo sapiens
Source: CellMarker 2.0
Tissue: Peripheral blood
Condition: Bladder Cancer

Marker genes (1):
- CD4 (CD4 molecule): experiment (PMID 33584702)

Cell type: CD4+ T cell, Peripheral blood, Bladder Cancer
Cell Ontology: CL:0000624
Papers: Immunological Hallmarks for Clinical Response to BCG in Bladder Cancer. Frontiers in immunology 2021 (PMID 33584702)
